Organism: Homo sapiens
Source: Enrichr library Rummagene signatures
Set type: gene sets mined from supplementary tables of open-access papers
Resource: https://rummagene.com/

Labelled down (356):
ZNF205, PSMD2, CAMK1D, PSMD3, NSD3, ZNF593, SDF4, PKHD1, PROSER1, BAX, RAB27A, RAB6C, RAB2A, GTF2IRD1, MAN1B1, SAV1, ZNF710, ZC3H12A, SUPT4H1, GLO1, SHROOM3, PCSK1, YWHAQ, HSF1, ZP1,
NEUROD1, DNAJC1, RUNX1, CHN1, CDK9, CAMK2B, NR5A2, MPZL1, MRTFA, INSM1, SIX2, GGNBP2, WWC1, TRPV4, PINK1, SMARCC1, SLC4A2, POLR2H, RAB6A, MICAL2, CIC, SAFB2, MAF1, SMAD1, ETHE1,
RBM39, CDC6, RUVBL2, HNRNPCL1, NUP88, F2RL1, CXXC5, NME2P1, UBAP2, SEPHS2, ZNF207, RBPMS2, HAP1, RALY, REL, TGIF1, POLR2A, MSX2, TRIM9, SMARCA4, TANK, GSPT1, PBX1, TUBB4A, ERF,
RELA, IGF2, PLCB4, SAFB, DDX25, FEV, WDR5, CTHRC1, PRDM16, HCFC1, ESRRA, SOD2, BCL3, FDX1, PSMB10, LDHA, RNF144A, MKNK2, WDR1, MATR3, IRAK1, NR1H2, HNRNPCL2, ZNF444, KCNH1,
SDF2, TRIM38, DNM2, RPS23, HIF1A, SPOP, SLC6A17, YDJC, GHSR, ZNF704, TM9SF1, GREM2, EGLN2, MUC1, NPNT, MYD88, TAPBP, NUCLEOLIN, ENC1, PSMD7, OTUD7B, EXOSC5, SPPL3, JUP, FHL3,
CDX2, FKBP8, SMG5, TACO1, CTNNA2, RASD1, HEYL, CTNND1, E2F7, TGIF2, KLHDC8A, COL15A1, NR1H4, BCAR1, GRB2, DHRS7B, LUC7L2, EIF4G1, SMAD6, SRSF9, C1QTNF1, TRIM26, KHSRP, IFITM3, YLPM1,
MAN2B1, ZNF598, PTPN22, PRLR, PAWR, MYO1C, TRADD, TCIRG1, HMG20B, CTNNBIP1, ITGB6, KARS1, TFE3, RHOG, NFKB2, SRCAP, CX3CL1, PLA2G10, E2F1, MAP3K5, YAP1, PGD, CDC37, PPRC1, SLC12A7,
HGS, TAF11, CNBP, IRF5, MMP11, ZBED6, IFITM1, POLD1, MAGED2, CDH13, MCM3, E2F3, S1PR3, CHST1, GCSH, PIR, ELK3, TTLL3, ZBTB7A, SKP1, CAMK1, SNURF, MORF4L2, TRAF7, ERBB2,
POLD4, PIH1D1, LMNA, DDX5, NEK4, CLCN6, OVOL1, LMO4, SIGMAR1, COX7A2L, HNRNPCL4, HEXIM1, TRIM25, RBM14-RBM4, TRIM32, GMCL1, KCNS3, PNRC1, SSB, PARP10, PRRC2A, PIEZO1, HAMP, SRSF8, POLDIP3,
MECP2, RAB6D, NUP85, MMP2, GRIN2A, SRPK1, SFRP5, IMP3, NME1-NME2, RTF1, RALA, SELENOT, SKIC2, SZT2, SYT13, SEMA3E, PPM1G, CTDSP1, MYT1L, PIWIL2, NFYC, EIF4E2, PNMA2, PRRX1, TP53INP2,
TRIM31, SETD7, PIP4P2, NFKBIB, PIM1, NME2, OLFM1, RNF40, UBA7, H1-2, SLC22A16, DLK1, USP16, CAVIN1, NSG2, EIF4H, TCF3, DVL3, IRF7, BCL6, ESYT1, KCNA3, PIGS, MYBBP1A, SNRPN,
LSM14A, CCNH, GTF2H4, JUN, CBX4, HNRNPC, TXNL1, SNRNP70, ZMIZ2, HSBP1, MPV17L2, SLC9A1, HSPA8, NOTCH3, ERG, HMGA1, THUMPD3, SMARCD1, RBM14, CCNE1, C6, IARS1, ZBTB42, LBH, SREBF2,
SCRT1, NOSTRIN, SYNPO, XRCC6, TNIP1, NAA60, HNRNPAB, TCIM, MNT, ZNF667, MNDA, HNRNPUL1, INPPL1, GATA2, SCRT2, SFPQ, SMARCB1, SNCA, MGP, NFE2L2, CAST, CCT2, MED1, SMO, ESR1,
SAP18, SNX6, ZNF524, BMP5, TADA3, NCOA4, CDC34, HNRNPR, MED12, PRKRA, YTHDF2, LEPR, PTPN9, USP11, NFKBIL1, VPS72, PHYHD1, TAGLN3, SIRT7, BTG2, ETS1, RPS2, LAMA2, PRKAR1A, TAF6,
PYHIN1, RAB11B, CHMP1A, RBM15B, BUD23, GMCL2

Gene list: PMC6547541-13059 2019 1713 MOESM2 ESM.xlsx-Betw DN-Unnamed 20
Study: PMC6547541
